Organism: Homo sapiens
Source: Gene Ontology annotations
Aspect: biological process
Evidence codes: IBA biological aspect of ancestor; IEA electronic annotation; IMP mutant phenotype; ISS sequence or structural similarity

Genes annotated directly (6):
- DNAJB13 (DnaJ heat shock protein family (Hsp40) member B13): involved in, IMP PMID:27486783
- HYDIN: involved in, IBA
- RSPH9 (radial spoke head component 9): involved in, ISS; IEA
- SPAG17 (sperm associated antigen 17): involved in, IBA
- SPEF1 (sperm flagellar and cilia associated 1): involved in, ISS
- CFAP91 (cilia and flagella associated protein 91): involved in, IMP PMID:32161152

GO term: axonemal central apparatus assembly
The aggregation, arrangement and bonding together of a set of components to form an axonemal central apparatus.
Identifier: GO:1904158
Synonyms: axonemal central apparatus formation
Parent terms: is a cellular component assembly; part of axoneme assembly
